Organism: Rattus norvegicus
Source: Rat Genome Database disease ontology annotations
Evidence codes: ISO sequence orthology

Genes annotated directly (1):
- Tmpo (thymopoietin): ISO from ClinVar PMID:28492532

Disease: Loeys-Dietz Syndrome, Type 1b
Identifier: DOID:9006193
Parent terms: is a Loeys-Dietz syndrome; is a thoracic aortic aneurysm
